2-oxoglutarate-dependent dioxygenase activity
Macaca mulatta, Gene Ontology annotations

Catalysis of the reaction: A + 2-oxoglutarate + O2 = B + succinate + CO2. This is an oxidation-reduction (redox) reaction in which hydrogen or electrons are transferred from 2-oxoglutarate and one other donor, and one atom of oxygen is incorporated into each donor.

Identifier: GO:0016706
Synonyms: 2-oxoglutarate dioxygenase activity; oxidoreductase activity, acting on paired donors, with incorporation or reduction of molecular oxygen, 2-oxoglutarate as one donor, and incorporation of one atom each of oxygen into both donors
Parent terms: is a oxidoreductase activity, acting on paired donors, with incorporation or reduction of molecular oxygen; is a dioxygenase activity
Child terms with annotated genes: gamma-butyrobetaine dioxygenase activity (1); procollagen-lysine 5-dioxygenase activity (3); peptidyl-proline dioxygenase activity (12); histone H3R2 demethylase activity (1); histone H4R3 demethylase activity (1); histone H3K4me/H3K4me2/H3K4me3 demethylase activity (4); oxidative RNA demethylase activity (8); broad specificity oxidative DNA demethylase activity (6); histone H4K20 demethylase activity (7); peptidyl-histidine dioxygenase activity (3); [protein]-asparagine 3-dioxygenase activity (1); phytanoyl-CoA dioxygenase activity (1); trimethyllysine dioxygenase activity (1); histone H3K36 demethylase activity (10); peptidyl-aspartic acid 3-dioxygenase activity (2); DNA 5-methylcytosine dioxygenase activity (3); peptidyl-lysine 5-dioxygenase activity (1); histone H3K27me2/H3K27me3 demethylase activity (5); tRNA(Phe) (7-(3-amino-3-carboxypropyl)wyosine37-C2)-hydroxylase activity (1); peptidyl-lysine 3-dioxygenase activity (2); peptidyl-arginine 3-dioxygenase activity (1); histone H3K9me/H3K9me2 demethylase activity (6); histone H3K9me2/H3K9me3 demethylase activity (7); histone H3K56me2/H3K56me3 demethylase activity (1); DNA N6-methyladenine demethylase activity (1); 2-oxoglutarate-dependent tRNA 5-methylcytidine formyltransferase activity (1)
Aspect: molecular function
Evidence codes: IBA biological aspect of ancestor; IEA electronic annotation

Genes annotated directly (6):
- ALKBH4 (alkB homolog 4, lysine demethylase): enables, IBA; IEA
- ALKBH6 (alkB homolog 6): enables, IEA; IBA
- ALKBH7 (alkB homolog 7): enables, IBA; IEA
- HSPBAP1 (HSPB1 associated protein 1): enables, IBA
- JMJD4 (jumonji domain containing 4): enables, IBA; IEA
- P4HTM (prolyl 4-hydroxylase, transmembrane): enables, IEA; IBA

Genes annotated directly: enables, IEA (27):
ALKBH1 ALKBH2 ALKBH3 ALKBH5 ALKBH8 EGLN1 EGLN2 EGLN3 FTO KDM7A OGFOD1 OGFOD2 OGFOD3 P3H1 P3H2 P3H3 P4HA1 P4HA2 PHYHD1 PLOD1 PLOD2 PLOD3 RIOX1 RIOX2 TET1
TET2 TET3

Further genes annotated to more specific terms (39):
A0A1D5QI20, A0A5F7ZXV8, ASPH, BBOX1, HIF1AN, HR, JMJD6, JMJD7, KDM1A, KDM2A, KDM2B, KDM3A, KDM3B, KDM4A, KDM4B, KDM4C, KDM4D, KDM5A, KDM5B, KDM5C, KDM5D, KDM6A, KDM6B, KDM8, METTL3,
METTL4, P4HA3, P4HB, PHF2, PHF8, PHYH, PLA2G4B, RAD23A, RAD23B, RSBN1, TMLHE, TYW5, USP30, UTY
